# cytosolic [4Fe-4S] assembly targeting complex

Organism: Bos taurus
Source: Gene Ontology annotations
Aspect: cellular component
Evidence codes: IBA biological aspect of ancestor; IEA electronic annotation; ISS sequence or structural similarity

A protein complex capable of condensing two 2Fe-2S clusters into one 4Fe-4S center in the cytoplasm and nucleus. In humans it consists of MMS19, CIAO1, CIAO2A/CIAO2B, CIAO3. MMS19, CIAO1 and CIAO2A/CIAO2B form a tight 'core' complex, whereas CIAO3 is an 'external' component of this complex.

Genes annotated directly (6):
- MMS19 (MMS19 homolog, cytosolic iron-sulfur assembly component): part of, ISS; IBA; IEA
- CIAPIN1 (cytokine induced apoptosis inhibitor 1): part of, IEA
- CIAO2A (cytosolic iron-sulfur assembly component 2A): part of, ISS
- CIAO2B (cytosolic iron-sulfur assembly component 2B): part of, IBA; IEA
- CIAO3 (cytosolic iron-sulfur assembly component 3): part of, IEA; ISS; IBA
- CIAO1 (cytosolic iron-sulfur assembly component 1): part of, IEA; ISS; IBA

Identifier: GO:0097361
Synonyms: CIA targeting complex
Parent terms: is a intracellular protein-containing complex; is a iron-sulfur cluster assembly complex
